GOBP_EPITHELIAL_TUBE_BRANCHING_INVOLVED_IN_LUNG_MORPHOGENESIS
Homo sapiens, MSigDB 2026.2.Hs, GO biological process

epithelial tube branching involved in lung morphogenesis

Exact source: GO:0060441

Members (9):
BMP4 CELSR1 CTSH CTSZ FGF10 FGFR2 NKX2-1 TBX2 TNF
